GO term: integrin binding involved in cell-matrix adhesion
Species: Gallus gallus
Database: Gene Ontology annotations
Description: Any integrin binding that occurs as part of the process of cell-matrix adhesion.
Identifier: GO:0098640
Parent terms: is a integrin binding; is a cell-matrix adhesion mediator activity
Aspect: molecular function
Evidence codes: IBA biological aspect of ancestor; IEA electronic annotation

Genes annotated directly (3):
- SVEP1 (sushi, von Willebrand factor type A, EGF and pentraxin domain containing 1): enables, IEA
- ITGB1 (integrin subunit beta 1): enables, IEA
- MADCAM1 (mucosal vascular addressin cell adhesion molecule 1): enables, IEA; IBA
